Organism: Homo sapiens
Source: KEA3, PhosphoNetworks.rawKSI library
Content: substrates found on protein microarrays (PhosphoNetworks)

Substrates (18):
AGER ANKS1A ATF6 CHEK2 CSRP3 DDX46 FAM110D GNA12 MLX MTA1 NLK PDS5A PINX1 PLCD4 PLK1 SFMBT1 UHMK1 ZNF485

Kinase: BMPR2 (bone morphogenetic protein receptor type 2)
